actomyosin
Dictyostelium discoideum, Gene Ontology annotations

Any complex of actin, myosin, and accessory proteins.

Identifier: GO:0042641
Synonyms: actomyosin complex; actomyosin structure
Parent terms: is a cellular anatomical structure; part of actin cytoskeleton
Child terms with annotated genes: stress fiber (2)
Aspect: cellular component
Evidence codes: IDA direct assay

Genes annotated directly (7):
- DAip1 (WD40 repeat-containing protein): located in, IDA PMID:10427097
- mhcA (myosin II heavy chain): is active in, IDA PMID:4278009
- mlcE (essential myosin light chain): is active in, IDA PMID:4278009
- mlcR (Regulatory myosin light chain): is active in, IDA PMID:4278009
- myoB (class I myosin): part of, IDA PMID:18089562
- myoJ (hypothetical protein): located in, IDA PMID:18650439
- pats1 (ROCO family protein kinase): located in, IDA PMID:12529423

Further genes annotated to more specific terms (2):
DDB_G0290921, dynD
